Organism: Caenorhabditis elegans
Source: WormEnrichr library Phenotypes WormBase 2018
Set type: genes associated with a phenotype

Genes (9):
- air-1 (Aurora kinase)
- gip-1 (Gamma tubulin complex component protein N-terminal domain-containing protein;Gamma-tubulin complex component)
- klp-7 (Kinesin-like protein)
- pfd-1 (putative prefoldin subunit 1)
- rsa-1 (Serine/threonine-protein phosphatase 2A regulatory subunit rsa-1)
- spd-2 (Spindle-defective protein 2)
- spd-5 (Spindle-defective protein 5)
- tbg-1 (Tubulin gamma chain)
- zyg-8 (Serine/threonine-protein kinase zyg-8)

Gene list: microtubule nucleation variant WBPhenotype:0001589
